Organism: Macaca mulatta
Source: Gene Ontology annotations
Aspect: molecular function
Evidence codes: IBA biological aspect of ancestor; IEA electronic annotation

Genes annotated directly (1):
- CCKBR: enables, IEA; IBA

GO term: gastrin receptor activity
Combining with gastrin and transmitting the signal across the membrane by activating an associated G-protein to initiate a change in cell activity.
Identifier: GO:0015054
Parent terms: is a G protein-coupled peptide receptor activity
